Signature: Lung_Henderson05_24genes
Species: Homo sapiens
Database: GeneSigDB
Description: Table 2. Expression analysis of genes in Region 1 and Region 2 amplifications SCLC=small-cell lung cancer; RT–PCR=reverse transcriptase–polymerase chain reaction. a Affymetrix score of Present or Marginal in >50% of samples. b RT–PCR analysis failed to confirm the expression difference detected by Affymetrix.
Tissue: Lung
Study organism: Human
Platform: Affymetrix human genome U133 (HG-U133A and HG-133B)
Source paper: PMID 15785753, Table21

Genes (14):
ADAM30, BMP8A, BMP8B, CAP1, HEYL, HPCAL4, MYCL, NOTCH2, NT5C1A, OXCT2, PPIE, PPT1, RLF, TRIT1
